oviduct (part 3 of 3)
Sus scrofa, TISSUES (Jensen lab), experiments channel; confidence from 1 to 5

Either of a pair of slender ducts through which ova pass from the ovaries to the uterus in the female reproductive system of humans and higher mammals.

Identifier: BTO:0000980
Parent terms: is a internal female genital organ
Aspect: BrendaTissueOBO

Genes annotated directly: confidence 1, Array, continued:
HINT1, HOXA4, INTS1, TTLL12, GIGYF1, KCNJ8, PTGIS, G2E3, GIT1, MTHFSD, PPIE, NUP54, PRMT1, TSNAXIP1, TIMM50, MPHOSPH9, LRRC23, INO80D, SH3YL1, SETD5, ECHS1, DOCK8, TAOK2, TBC1D31, YPEL1,
LRWD1, PRM1, VTI1A, CHMP5, PHKA2, LOC100524431, TLE1, VKORC1L1, PLEKHG2, C8orf34, MFGE8, ARHGEF17, RAB1A, SOCS4, SMARCD2, INPPL1, ATP6V0A2, SESN3, CFAP43, IRAK3, NUP133, GNAI1, PHYH, ABHD6, RPL35,
ssc-miR-769-3p, PREPL, RNASEH2B, CSGALNACT2, BRD4, MRPL1, ANXA9, TENM1, PRIMA1, KIAA1549, ATXN7L1, USP40, TMEFF2, PGR, TRAPPC9, NFIL3, UBA6, NCBP2, RBM38, CC2D1B, ZMYM2, SLC39A11, KDM4A, EPAS1, AGBL5,
THAP12, TMEM184A, PHACTR3, WDR7, MRPL13, STYX, MGAT4C, CMPK1, STK17A, ASAP2, U2SURP, SLC60A1, NUP214, ZSWIM6, HELB, RAB4A, IL17D, HOPX, CNPPD1, ACVR2A, MTARC1, DNAJB2, LMNA, RBM17, VAMP3,
ACTL6A, METTL6, PLK1, TAP1, IGSF1, WDR75, SRCAP, TSSK4, NR4A3, ZNF606, TADA1, PARG, TMUB1, ESF1, MNS1, TOMM34, SKIC8, MIR182, NFKBIL1, ME3, TMOD3, SLC30A7, EGFR, RALY, POLR2B,
CBL, LMF2, DDX3X, CITED1, MARVELD2, NAA38, TMEM209, DOK1, TRPS1, ST3GAL5, NEMF, LYZL6, NGLY1, LAMTOR4, PHLPP1, DNAL1, GANC, SPATS2, CTPS2, CKAP2L, MAP3K3, CAPS2, ANGPTL2, POLR2H, CHD2,
LIMD1, MTHFD1L, NLN, CHGA, WASL, USP22, LRRC9, COQ9, TMEM245, CDK1, ARL2, DGKQ, SIAE, ALDH3A2, MYCBPAP, ZYX, CACNG4, LXN, C1orf87, PRR30, ADCK5, AGPAT3, CRISPLD2, UBL5, ST7,
ANLN, FAM53B, SPI1, IMMT, LRR1, PLCH1, LRRC20, TTC3, FAM20B, MYLK, TTC8, CD83, NHEJ1, HEBP2, CTIF, CREBBP, EHHADH, WDR70, SAR1A, PLEKHS1, ACVR1B, EBF1, SYNM, VAX1, ACER3,
ATP11C, CFAP206, SH3D19, PUS1, KDM5C, HEATR5B, PLEKHH2, PAK1, UAP1, NQO2, MIR23A, CBX5, GPATCH2L, DEF8, COL2A1, CACNA1D, STARD7, MX1, MESP2, ARSL, ST14, EMP2, FGD3, METTL3, DHX37,
PJA1, KLF12, KIZ, TMTC3, MLH1, BDH2, ZCCHC4, POLR2A, AFF2, SAV1, NME4, ATP5MF, ESCO2-2, ST6GAL1, ITGA10, SLC38A6, RPAP2, CHMP2B, LOC110257159, FGFR1, UBE2Q1, ZDHHC16, HHAT, CDS1, SLC25A4,
HPS1, NOP53, LRRC71, TFCP2L1, MARCHF6, CDK7, DHDDS, CSNK1G1, EP300, CXXC1, ATXN1L, DIABLO, MIR1343, BICDL1, RBP1, PLPBP, MFSD11, PPM1B, EBNA1BP2, COPZ1, ITSN2, TMEM144, C1QA, XPO7, TAF4,
CHD6, MFSD6, RASIP1, LOC100524144, ZDHHC20, BUD13, DYNC2I1, NFKBIZ, PPP1R15B, AFDN, MYO5C, PYGO1, AGPAT2, IL17RA, INTS6, NIN, KHDC4, UTP3, NAA60, XRCC5, MED9, RBL1, ESCO1, SSR1, TRPC4AP,
SCO1, IRF9, SKAP2, TAB3, GAK, ACOT9, DCTPP1, FRMD4A, DDX50, EIF1AD, PYURF, MIEF1, ORMDL3, VPS53, MRPL20, RAD21, NELFE, CDK5RAP3, TSKU, CDK13, STAM, MED12, DUSP16, DLAT, STAU1,
HMGB1, PLK2, ERLEC1, GTF2A1, DRC4, PRPF3, PLXNA1, MADCAM1, OGN, STRADA, UTP23, SERINC3, ORMDL1, IFT57, EEF2KMT, MIR149, SCRN3, ELMOD2, ARSA, PPHLN1, RNF103, ERO1A, SCRN2, RTF2, MIF4GD,
GOLIM4, GGACT, TSPAN14, KRAS, ARMC1, ACACA, SHQ1, F1RJS7_PIG, SLC7A9, MIA3, MDH1B, GRIPAP1, AHCY, DSPP, GGA1, GMPPA, TMEM63B, ZNF174, CMKLR1, TDRD3, JPH4, CERS5, PEBP1, LATS1, PRCP,
LAMB2, KDM5B, MRPL47, KIF21B, PRCC, CPED1, EXOC6B, CFAP97, HGF, CHMP2A, HYOU1, SEC24C, MBD6, WDR77, PDE8A, EIF3I, SETDB1, PCSK1N, ZNF445, ZNF280B, LOC102159861, DPAGT1, MRPL38, LOC102166678, ING2,
ARGLU1, C2orf73, DLG1, MAZ, MBD5, C2CD2, CYGB, KLHL14, AP5Z1, DIPK1B, CNTN4, PSMD10, LPAR3, SNF8, QRICH1, PATZ1, CDK14, LRRK1, ESYT1, ZBP1, DDIT4L, RASSF8, SH3BP2, AFG2A, CDKAL1,
CCDC12, TMEM54, C12H17orf75, STAT2, NOL4L, NEK2, MIER3, ENTPD4, NIF3L1, DLGAP4, GABRP, RAPGEF4, NAP1L1, PEX11A, TRIO, RALA, MIR342, FBXO9, ZDHHC3, CES1, TBCE, INTS12, FOXP3, APEH, TEK,
ADGRB2, CHPF2, CMTR1, SLC61A1, OGFOD3, MED1, VASH2, PDGFRA, TPX2, SGCE, C9orf72, SMG7, SSR3, CCDC71, FAM8A1, SNRNP200, CASP9, ZNF292, HAX1, PARP2, ISG15, LMBR1, FKBP10, LOC102162486, CCDC71L,
RASSF4, PCGF5, USP30, MGLL, BICC1, SOX17, ARL8B, FRMD4B, TERF1, ZNF507, RNF224, LOC100624152, FZD5, ARL6IP5, LAMC2, DNAAF4, VGLL3, WIPF1, CXCL16, HSD17B4, CNOT7, NAXE, GART, SUOX, C2orf76,
POLH, VPS13D, MCM8, IPO9, FGD4, CDC20, CCT7, ANPEP, AGO2, FAM149B1, VPS35, ITGB1BP1, UFSP2, CRLF3, GNL3L, AKR7A2, BABAM1, KCNE5, MAPK8, PFAS, ASPH, RAB7A, CLNS1A, GALNS, ALDH4A1,
SYTL2, GATAD1, METAP1, TRIM9, RNF2, NUP98, MATCAP2, JAZF1, VAMP7, CDC7, NIFK, USP37, NUMA1, FGGY, RAB40B, ADAMTS13, GNA12, COP1, PPARG, TIMM22, ABHD13, AGPAT4, MTF1, SNX7, RORA,
INTS4, CDH23, GPATCH2, PEX1, LBP, PHB1, HDAC4, PRELP, TRERF1, C1orf21, FBXO17, ADGRB3, MTFR2, ABHD12, DDHD2, MOXD1, USP34, WDR20, ELF1, TP53RK, GPX4, MIR326, ANO4, SRBD1, FUT2,
GLMN, DZIP1L, RNF5, AGAP1, ANKRD13C, DCAF1, RND3, TEP1, CAVIN2, TFIP11, FRAS1, TOR1AIP1, PRDM4, ORC3, UQCRC1, HADHA, MANBAL, ATP2C1, TXNDC5, HEXD, RELT, ABCA9, SH3BGRL, TMEM42, MYH7,
GFRA1, SEC22C, CYBB, PRORP, EVI5, HMG20A, XPO5, DNMT3B, RLIM, CYP2D6, CHN2, RETSAT, TOR3A, PPME1, PEX5, ZNRF3, MME, SRSF12, SERPINI2, ADGRL2, BTBD7, RNF115, NAGK, BACE2, MRPL19,
PIGO, SMU1, ZCCHC14, PCSK7, LOC102159067, TES, EIF4A3, F1SF13_PIG, B3GLCT, HPS3, SPTLC3, PAF1, ABCB10, PHGDH, FBXL19, ASPDH, SLC29A3, SOX13, YWHAG, ALAS1, MYO1E, IFI44, RSL1D1, DENND4A, VAMP2,
NAV1, LOC106506400, ABCC9, TMEM47, MXD4, ABHD12B, DAAM2, EIF1, CEP295, WDR76, CIAO2B, ENOPH1, TRAPPC8, FZD7, TARDBP, HLA-DRA, GPS2, GTPBP1, TTC39A, WWP1, NASP, MAP9, CACNB2, SMTN, ATP9A,
CH25H, VCAN, NUP50, BAZ1B, FBXW4, DDAH1, CYP2A19, TRNAU1AP, SDF2, PDIA5, CCAR2, RBBP9, ACLY, HNRNPLL, NCAPH, ALG3, SNAPC3, RNF11, NCL, C3, ADNP2, EMSY, ENTPD1, PARP16, POLR2G,
EXT1, OAF, FFAR4, COMMD1, RBSN, DMTF1, TXNRD2, RAB27B, SKA2, MRPS26, SPG11, JCAD, YBX1, PTGES2, PIP4K2C, MAPKAPK2, MSH5, SLC30A5, KLHL24, TEC, PDCD4, ASB7, ETFDH, ARPC1B, RBMS2,
NR2F1, NDUFS2, TRAP1, PLIN1, MGA, OXR1, HMCES, TWF2, BTBD3, GATA3, TMEM260, MSL2, CCDC88C, CXCL12, LHFPL1, CEP85, KCNC2, CNOT2, LRCH2, MED24, SIDT1, CNDP1, CAMK2G, TTPAL, TTLL1,
RDH11, VMA12, MAPRE2, GARS1, XPR1, STRBP, SIRAL2, SLC15A2, RBMS1, EIF4EBP1, CD3D, E2F4, LOC100622590, CREBRF, SLC1A3, GCN1, EGLN1, TMEM107, OSTC, ATP2B3, PRKD1, EPC1, GPRC5C, UGP2, ZNF217,
GRAMD2A, AGO1, SPATA6L, KCNIP2, SCD, GK5, KMO, ZNF516, SRP68, ANXA1, ATP7A, RNF141, IGFBP2, FRMPD2, ASCC1, LIAT1, LRRFIP1, KIFBP, GRTP1, DGCR8, SNX17, VEGFA, ALDH2, CRACD, IDH3A,
ACSL1, SEMA3D, TNPO1, TADA3, MMP15, NCOR2, COPZ2, ZNF565, SLC41A3, GTF3C4, FNBP1, PABPC1L, GPANK1, ANKRD50, PITRM1, COG1, FGFR1OP2, RGS4, CD58, CLMN, DENND11, CTSB, TWF1, RIBC1, CCNO,
RMI2, RAB15, DEDD, CCDC14, CPEB4, IGF2R, RAB22A, SYNE2, SDK1, TMEM203, CENPM, NAALADL2, SLC9A8, LRRC47, MYL9, RNF144B, IGFBP4, FKBP15, VPS39, TRIAP1, ZRANB1, ILDR2, MFSD8, POPDC2, NSD2,
STXBP6, FLRT2, CHURC1, STMND1, MAML2, NCOA2, KLHL9, LOC100152566, DHX57, RGL1, PARK7, TIPRL, RBCK1, ADGRL3, DDX42, PRDX3, BCL2L1, POLD3, RASSF6, CEP135, SLA2, CDH6, CAPN7, ROBO1, TTC13,
AARS1, SERPINE2, CDKN1B, PARL, DNAJB9, ELP3, DALRD3, GABBR1, HDAC6, NEDD8, WARS1, MED7, SLC6A6, PREP, SNX14, LHPP, PLEKHA6, MTO1, WSB2, RALGDS, EMG1, TAF1B, ATF7, GINM1, RPS6KA3,
P3H2, SLC25A38, ADAMTS10, C1QTNF2, CD86, INTS9, CFAP20, A0A5G2QIM0_PIG, SH3RF1, PRUNE2, B4GALNT1, NOTCH4, GAS6, RP1, BNIP2, KNDC1, TFB1M, LRATD1, LOC100622780, EIF2B2, GMNC, RPS6KB1, WDR59, NCK1, TTC22,
SSR4, PCBD1, RNASE1, NOC3L, TCF4, SRSF10, FOXP4, E2F7, MBTD1, SLC35F2, ITGB5, AFTPH, TNRC18, OGFOD2, KTI12, CDKL5, KPNA3, KLHDC3, SLC8B1, MKKS, SEPTIN11, HEATR5A, SEC61A1, ST7L, RAPGEF1,
TMEM278, RYR2, INPP5A, CFAP157, DNAJC7, SEC24D, XPNPEP3, DCAF8, CAPZA1, PTPN12, DHX16, BBS12, IAH1, ZC3H15, ANAPC7, ARPC4, NLRC5, SEC61B, SC5D, UBXN2B, RHOA, PLPP2, NR1D1, PALS1, RSC1A1,
PPARGC1A, PDK3, KCNN3, SLC5A6, DAZAP1, USP1, F1SDC8_PIG, MCM4, CDYL, PARP1, DLST, ROGDI, DRD2, HSD17B12, RAD51B, ZC3H7A, TBPL1, RIPK2, DNAJC8, HGSNAT, UTP25, SPAST, RMP64, ATRAID, TMTC2,
HAND2, TGFBR1, UBR3, TMEM183A, TEX10, ABCC10, CCNT1, WRN, CCN1, SEPTIN2, VSIR, MAD2L1, TCTN3, ARFGEF3, RARS2, CBX8, VRK3, EBAG9, CREB3L2, RHOQ, LGALSL, C11orf52, MCFD2, CUX2, STK35,
ZC3H6, ND6, RANBP10, CGRRF1, ADD2, CRYAB, NES, HIPK3, ZMYM5, MTA3, DDX54, RPRD1B, ARID1A, KIF15, INTS8, KLF4, CYBRD1, RICTOR, LSM2, WDR48, ELOVL2, ZKSCAN1, NPEPPS, F8A1, GTF3C3,
TBC1D19, GUCA2B, EPHB2, SUCLG1, MAP3K2, ARMH3, SPPL2A, ZFP30, RARRES2, MGRN1, GOSR2, DNTTIP1, IVNS1ABP, SNRPG, WDR54, SUCLG2, TKT, GGCX, PREB, LINGO1, FBLN2, SCFD1, TRIM27, ASB3, SCAF4,
CCDC81, SEMA4D, COQ2, UTP11, ZNF800, SH3BP5L, HIRA, POP7, ASAP3, PTGES, NTRK2, SMARCC2, TLR4, ARHGAP31, PAXBP1, LMO4-2, HELZ, LRRC74B, DUSP11, ZNF613, MIR105-1, RPL13A, GALT, ASAH1, DNAJC15,
ASB15, RFX1, SENP1, TRMT9B, CNOT11, MAML3, SERTAD2, SIDT2, VSIG10, LOC100155572, CREM, KAT7, RHBDD1, RARS1, TMEM70, HIBADH, RHPN2, UGDH, CHCHD4, UQCR10, ZNF268, PRPF40A, SLC13A1, ADAM22, PANK4,
RUMY1, LOC100514909, PBK, WASHC5, FLT1, RBL2, RIT1, ATP5F1E, TFPI2, RHOBTB1, GAB2, IGSF3, STK38, ESRP1, GMCL1, RNF144A, CCDC191, DNAJB4, RBBP5, METTL9, CBR4, RANBP3, WIPF2, NUP153, DCHS1,
ATP6V1E1, POLR3D, PDE9A, BMP7, EMX2, CAMK1D, LRRCC1, CABIN1, ZNF862, PPP4R4, ATG2B, EEF2K, STAG2, CRB2, MLLT3, BTD, ERG, ATP6V0A4, ZCCHC7, PAK6, KLHDC9, DUSP1, CDS2, DNAJC1, GOLGA3,
PHC1, CREB1, HIGD2A, SLC2A12, PSMC5, TEX26, TMEM214, RBAK, VPS4B, CAPZA2, ADO, HSDL2, STK17B, INTS3, RNF111, EIF2AK2, EIF1AY, ZNF827, RB1, TEX261, CREB5, CRYL1, ERI2, AMOT, FXYD2,
ITSN1, FCF1, SPPL3, AREL1, CTSZ, SLC33A2, UPRT, NDUFAF3, ATAD2, ULK1, FITM2, TTLL9, SSPN, PTPN3, EXTL3, WDR26, POLR1H, TNRC6B, GULP1, EFNA1, EXOSC10, SF3B4, GTF2IRD1, XRN2, PRUNE1,
BSDC1, UTP6, AARD, F1RHI4_PIG, ECI2, MSANTD2, FZD4, CEP68, STIM1, DYRK2, FOXO4, SHC1, UTS2, RIGI, KIF7, VDAC3, RTTN, PPT1, LPGAT1, EGFL8, TMC7, PPWD1, ADGRG1, MAP3K19, ACTG2,
FAM135A, STX6, TTC5, CIZ1, USP4, PPIL3, SPEF2, SLC44A3, AP3S2, OSTM1, ZNF398, ADCYAP1R1, KLHL42, DDX18, RC3H2, MTPAP, TRIP11, MEF2A, PFKL, MSRB2, LIX1L, CINP, CKB, TJP2, COA4,
SPRYD7, LDLRAD3, SMARCAL1, SLC25A24, TMEM167B, TCEANC, PLAC9, WDR31, MIR185, CFAP58, CUTA, WDFY3, KCTD1, UBE2Z, AKAP11, ZEB2, KIFAP3, PSMD11, ARG2, GAL3ST1, PPP1R36, DRAM2, SAP30BP, XPO6, INVS,
RAB25, SLC25A40, RGMA, CUL2, ACSL4, PJA2, BPNT1, IL17RD, ITGAV, DGKA, RAB3IP, LAMA2-2, TMA7, ZNF281, SAP130, CYP39A1, FH, SRC, TRMT6, ZNF792, SPG7, LOC100516852, TTLL4, KATNAL2, A0A5G2QKX6_PIG,
CLCC1, NRBP1, IFT74, ssc-miR-30a-5p, FAM114A2, LMF1, ITPR3, CARF, MORC2, HEPACAM2, LOC102167001, PRTFDC1, HACL1, RER1, SLIT2, SPINT1, MTF2, RUFY2, LUC7L, LZIC, PAN2, INTS7, FYRD1, MAPKAPK3, GMNN,
RNF181, SDCCAG8, MCUR1, MYO5A, MIR133B, PARD3B, RFC3, DCP1A, MAP4K4, CHPT1, AHCYL2, TMLHE, C2CD3, DNAAF8, MDC1, TXN2, PEDS1, CLK1, C1GALT1, SLC25A28, DENND2D, CRYBG1, PRKAG2, GARRE1, FCHSD2,
TBC1D23, MAP3K21, CD4, F1STV2_PIG, PA2G4, ANO6, PITPNA, FAM199X, ABHD5, MORN3, CTNS, PUF60, MFNG, MYO5B, TMEM170A, MTCP1, TRMT2A, LRRIQ4, RCOR3, PIGC, TMEM131, DHRS7, CAB39L, CCDC50, RNLS,
IL17B, COX7A1, FLVCR1, TANC1, GSPT1, ARID4B, ADH5, UBE2A, LOC100524855, HDHD2, LSR, FIP1L1, RSPH3, UNC5B, ENSA, TBC1D1, YIPF1, ARRB1, ZHX1, LTA, RAD18, SP110, NUDT16, BPHL, ADAMTS5,
SNX13, DNAH11, BABAM2, COQ4, TXNL1, KRT15, TYRO3, CIC, APOD, ALG10, TESK1, BOD1, B4GAT1, LEF1, DCT, LOC100155138, SLC4A3, ATP13A3, ANKRD13A, RERG, CDC5L, SLC37A4, PPIF, ASCC3, UBE3B,
HIP1, TPRA1, BCKDK, MPZL3, DDX10, ATXN7L3, VAMP4, OXSM, PARVA, ATP6V1D, ANOS1-2, CFAP100, HSPE1, SPAG8, BLZF1, CD79A, LONRF3, SPNS2, TASOR, CHUK, OGFOD1, AKAP17B, HSF2BP, CTDSP2, SLC2A8,
MYSM1, FAM114A1, AKAP9, HSD17B10, ATL2, RRAS, DPP8, DTD1, RNF182, B4GALT5, TOX4, BCL9L, CYP27A1, CD2, RBM22, PLEKHM2, TEAD3, SUSD6, CLYBL, TMCO1, WSCD1, DYRK1B, TSHZ1, NPY2R, ZMIZ2,
ESS2, LRRC51, NDUFA12, CACNG8, OSMR, SMARCA2, REPS1, TGFB2, EHD1, EBP, CNPY2, ZBTB47, USP8, SOS1, KLHL5, MPDU1, FEN1, UBALD2, PPP1R15A, PRPF39, EIF2B5, CCNDBP1, ZDHHC17, PTPN4, GNPAT,
FBXO33, TMEM135, PPIL2, KCTD17, IRS1, ENTPD7, ATP5MC3, DYNLT4, WDR4, RBM14, SLC25A1, MEX3A, RIC8B, KIF1B, GSTA4, CCNB2, RETREG1, ADIG, MINPP1, REST, LIAS, PHEX, ELOVL1, ST3GAL2, GMPR2,
N4BP2, KCTD9, MON2, NKAPD1, SFRP1, FZD10, YBX3, THBS1, TP53INP2, EHMT2, SHANK1, LRRC49, ANAPC16, THAP11, ZKSCAN8, PARP3, TCEA1, RABGEF1, LOC100624149, AFF4, ACP2, POGK, MIR195, NKTR, MICAL3,
DSTYK, CEP97, GID8, RFLNA, BRIX1, NOVA1, ACAA2, NAB2, NUTF2, RPL32, SPEF1, SEC24B, ZFAND2B, MALT1, MED25, IKBKB, LRRC58, CCDC149, TTI1, PXMP4, PDLIM3, ERC1, UROS, ERH, IQCE,
MIR192, TEKT2, PTPN11, UCHL3, LSG1, MCEE, NCBP1, TBX3, DNTTIP2, CHMP4B, ABI2, H2AC20, SRSF5, CHORDC1, CDK18, SIN3A, ENOSF1, RNASET2, CDC42SE1, HDDC3, RTL1, MADD, LOC100525350, PKD2, AGK,
AMMECR1, ENG, NPHP1, CLK2, BICRAL, I3LAX9_PIG, PHF7, BOC, DENND5A, KLHL2, CTDSPL, ZMYND11, PAPPA, KMT2D, FEZ2, BFAR, FAXDC2, C1QB, RAB19, ARMCX3, SNX1, SYCE2, STX18, MTARC2, RAB9A,
AZI2, DCTD, LOC100737180, SYBU, ZNF518B, GLCE, LOC100154179, CALU, ARIH2, MED27, MATN4, SLC7A7, SMC6, CCDC30, LIMA1, PPP6R1, ZBTB43, FANCI, PDSS2, CHCHD2, SORCS1, PHYHIPL, NABP2, ZNRF2, LPP,
RPA3, SP4, VPS41, AQP9, FAM13C, OCRL, IRAK1, ITGA3, CHD1L, DCTN5, PHETA2, SMARCAD1, MRPL3, LOC100624329, AKAP10, ELF4, EEF2, CABLES1, CARNMT1, MID1, WDTC1, YLPM1, SLC35A2, PYROXD2, RSPH14,
TMEM165, VPS35L, DNAJA3, BRPF1, LSM1, PRRX1, DHX40, WDR62, KANSL1, SLC25A29, DCUN1D5, GTF3C5, SNX3, THRA, CWC25, NUDCD1, GGTA1, SECISBP2L, KCNMB1, FBXO8, CDON, PISD, TMEM141, NTRK3, TTC7B,
MTMR1, NUP188, FAXC, TTC14, XBP1, ASXL2, SLC16A10, WDR43, VRK1, CPLANE1, CCDC82, ATP23, WASF2, TMEM184B, ARHGAP39, OLFML3, MIR181A-1, IKZF4, RPS8, CCHCR1, WFDC2, SLC33A1, PKP2, MTSS2, FLNC,
GSTCD, RPF2, TACR3, NOL11, AIDA, ANKS1A, TANC2, CASP3, TGM2, TMTC1, IRF3, VCPIP1, SAMD8, RERE, TPM2, RPS6KA5, SH3PXD2A, PUS10, WNK2, PARD6B, NMT1, GRIA3, AQP5, TADA2B, APCDD1L,
DIAPH3, RING1, PXYLP1, INTS14, NIBAN1, NARS2, PEX6, STX5, MMP16, TCHP, DES, CSTF2T, DRC9, LZTS2, DTWD1, RPP30, PGS1, COL5A2, LGALS1, FUNDC2, CSTB, MSL1, RBPJ, NDEL1, MTHFD1,
SGSH, USF1, ELP2, MYADM, LOC100153205, NOP10, NOM1, SARM1, CAB39, CELA2, TPK1, LOC106504189, GK, ZNF384, SERPINH1, AIFM1, WDR11, FAM168A, EXOSC4, ARHGAP17, MIR574, XIAP, CARHSP1, SUPV3L1, ZSWIM2,
MIMS2, GPAM, CDKL2, WDR93, PIP4P2, PLTP, ELOB, TMEM41B, PLBD2, AHNAK2, ADAMTS9, RGPD4, PSME2, FREM2, KIF16B, SLC25A36, ABITRAM, ATP1A4, TMEM184C, BMP2K, IGFBP7, VASH1, GHSR, BAZ2A, CKAP2,
LONP2, GOLGA4, KDM6A, PDE1A, DAGLA, PGRMC1, SLIRP, MAP2K4, FAM204A, NIBAN2, COQ6, LRIG2, SPA17, COG4, ID2, FJX1, NHERF2, TMEM43, ZMIZ1, DDX20, MYBL2, RAP1GAP2, UNK, ssc-miR-296-5p, HDGF,
SERPINA1, TMEM229B, TRAF1, TCFL5, UTP4, TMEM115, VTN, CEP350, PSME4, MESD, MICAL2, ANXA7, LTN1, FAM120B, BCL9, HIPK4, TMEM106B, ARPC5L, GALNT10, OTUD5, EPS8, CD276, LOC100513346, RETREG2, HNRNPH3,
RPAP3, NOVA2, SUFU, RXRB, NDFIP1, MRRF, STK24, CLDN1, PIKFYVE, RILPL1, HVCN1, KDM7A, SCNM1, BRD7, ANGEL1, PRRX2, RCAN1, DPP3, ABCB9, PCYT1A, SND1, PLXNB3, KCTD20, CRBN, PDCD5,
H2AW, CCNH, NAA15, LIG3, RAB27A, CERS2, DHX32, JCHAIN, HSF4, EFR3A, NUP155, SNW1, KIF13B, ATG5, F1SV61_PIG, UBR1, BAIAP2, KCTD2, CNDP2, PNP, NUP62, TXNRD1, MRPL50, FYTTD1, GLT8D2,
ENTPD6, IFT43, GCC2, ZC3H14, GLIPR2, NUP205, SLMAP, ADAMTSL3, MED23, CLDN5, ANAPC13, DDX24, GPR107, MINK1, MTM1, NKAP, VMP1, RAB3GAP2, SFMBT2, ACADL, MYBL1, LIFR, LRCH4, HP1BP3, PPCS,
WBP1, GPM6B, KDR, MRPL48, SSTR5, DENND6A, TLR5, NDRG1, CCDC93, PRELID3B, POU6F1, GPAA1, PLD2, SAXO6, C3orf84, COG7, CFAP161, BEX1, DEK, ASTE1, ADGRL1, SARS1, CHSY1, CMAS, PDPN,
RNF149, RLF, RBM48, MTMR3, DCX, GLRX5, PLEKHF1, CYP51A1, SGSM1, LOC102165849, ANKRD40, RIDA, PIGV, HSDL1, AKT3, RPS27, ARMC2, LRGUK, SERPINE1, SOS2, FBH1, WDR6, DARS1, APAF1, LOC100736566,
CCT8, FAM76A, GATAD2B, SLC6A17, USP12, LRRC8A, UBR2, AFG1L, PHF8, NFYB, BTRC, DNAJC13, RAB30, PECAM1, DAG1, NIT2, MAD2L1BP, RPLP1, NEDD1, ADAM9, M6PR, STAT5A, BCL2L11, LOC100153468, TEKT1,
PSMD3, ADCY9, CHRDL1, ICE1, BAG5, ARPC5, LOC100626318, RNF145, ACSL3, PTOV1, MASTL, FGD6, WDR27, HLCS, PLEC, SNORC, SLC35B2, SMYD2, SUN2, OPHN1, NBN, LAMB1, ZFP14, G6PC3, RHOU,
LYPLA1, SART3, ESRRG, TVP23C, SCFD2, LOC100522569, SRSF9, ZFAND3, WDR12, KLF7, MYO10, KLF6, TNS3, FMR1, FMNL2, THUMPD3, FAM117B, EID1, PGM1, GPR137B, ANKRD12, KYAT3, ARID5B, CHCHD3, MTHFR,
CLCF1, NNT, FCHO2, SH3KBP1, SFT2D2, LOC102164547, NCAPD2, ADSS2, SLC8A3, NUP210, TCF25, USPL1, YIPF2, LOC100523244, MOSPD3, USP10, BCOR, CFAP221, ARPIN, GAS2L3, CLIC5, UBFD1, FZD6, DLGAP5, SUGT1,
CXADR, IGF2BP2, PSMC1, PRKCE, EDF1, ZNF572, WLS, MED14, DRG1, THNSL2, OGT, APH1A, TKTL2, POGZ, OPTN, SIKE1, USP6NL, RCSD1, AKIRIN1, GAPVD1, MED12L, ZRANB2, GET1, ssc-miR-1249, SUPT4H1,
PI4KA, NAPB, BLTP3B, MECP2, BPNT2, CFAP45, KCTD5, TTLL6, DOCK1, NT5DC1, PHF12, PDE3A, RPL39, HEXA, GGT7, UBE2W, SEC23A, PTTG1IP, TPST1, CACNG6, GCLC, A0A287BGX5_PIG, DNASE1L1, ILK, SENP3,
A0A287B5Q2_PIG, TMEM33, ZNF106, THY1, ADPGK, MINDY4, RAB11FIP1, LOC100624094, C6orf89, COL14A1, DLEC1, CTSV, CST3, PCNX1, EMC2, GAMT, NRF1, TMTC4, GLS, PSPC1, KALRN, HLTF, NCALD, PRKAG1, ANAPC15,
NDST2, THOC1, POLR3GL, PIP4P1, NECTIN3, SLC49A4, CDC42BPB, PHB2, FAM120A, WAPL, POLI, I3L9Z6_PIG, UBXN7, LOC110258620, BTBD1, AMZ2, CASC3, HS6ST1, COG8, SDF4, RFC4, LAMTOR3, RAPGEF2, BHLHE40, SGPP2,
DAB2IP, SH3GLB1, NUBP1, PEMT, CEBPG, SRP54, ADAR, SMG5, DGKH, TMED3, RNF139, SERTAD3, UBTD2, SRPK2, JADE2, IARS1, FOXJ3, DESI1, LOC100154128, LOC110255326, C6orf52, UBP1, TRIM39, RSRC2, VPS37A,
ID4, ACAT2, RTCB, ANKRD28, CTBP2, PKP4, CFTR, NFKB1, GLO1, LRRC41, CDC14A, AAK1, TUBB2B, GPRASP3, ARHGEF12, ASB1, TMEM98, NEIL3, CARM1, SLC12A7, EXOC7, RBM7, SUCO, RNF114, POLR2M,
RBKS, EFCAB14, ZNF362, IVD, DPYD, PSMB7, UGGT1, UBXN4, AP5S1, F1RW79_PIG, KATNIP, NIPSNAP1, MEMO1, KLHL13, NRSN2, CDKN2A, DAPL1, SNX9, CAMK2D, ETFA, PRKAR2B, FA2H, WDR86, PIBF1, TMEM45B,
PABIR2, GEMIN5, COX6B1, PYROXD1, EBF3, CCNK, TRMT112, UBE2H, PCBP4, CEP76, ANKRD42, PCCB, FRMD6, PAEP, MMS19, AASDHPPT, TLE4, KLF3, KDM5A, EPS15, GOLM2, LEMD3, HBS1L, PIAS3, ANP32E,
SECISBP2, ALS2, RSPRY1, PM20D2, GALNT3, CYC1, TMEM175, PTPRG, MBIP, SMAD2, STK36, DPH5, CLDN11, CFAP263, NAA35, ANKRD66, B3GALT1, EPC2, TEX9, EIF3D, TMEM68, CIMIP2B, MTR, STXBP3, PCDH9,
DIAPH2, COPB2, MMP14, ZNF462, SNAP23, RBM15, ATRN, TRIM25, PIP5KL1, PTCH1, LIN7C, DCTN2, CASP8AP2, NAA50, NIPBL, CAND1, WAC, ABHD14A, MVP, RAB8B, CFAP47, ZBTB11, SRPX, GPC6, LSM6,
RADX, TMEM131L, GPT2, CHN1, ZNF609, FGG, RPP21, NBEAL1, MCOLN2, TOP2B, GAP43, MBOAT2, TENT5C, KITLG, LEPROT, HMGXB4, NHERF1, DCAKD, EXOC5, TYROBP, JADE3, BAG3, SEC14L1, SEC11A, NRM,
ALKBH5, CIMAP1B, CCDC125, METTL4, ERAL1, CBFA2T2, CCDC13, RAB35, KATNAL1, COPS2, SBDS, NPSR1, MCMBP, CCDC127, CDHR4, LMNB2, KIF24, RPL21, ATP2B4, CTNNBL1, GM2A, CRISPLD1, HSPA13, THSD7A, PPM1F,
ACSS1, NME6, HAT1, CFAP77, DERL1, OXSR1, SPNS1, EXD2, DTX3, EAPP, VBP1, CEP192, HERC4, MDK, PDP1, PCF11, PLEKHA5, RGL2, MAP3K7, NXF1, CHIC1, CLPTM1, PSME1, AEBP2, MRPL18,
COBLL1, CEP20, ANKRD34C, SEPTIN5, FAIM2, ZFYVE1, ALG2, RPL38, HERC1, F1RIK6_PIG, LOC100521562, FBXO28, ORMDL2, ATRNL1, FBRSL1, ERICH3, TTLL3, CILK1, MIR107, BCL11A, GBA2, MIR370, SPO11, DOP1A, GMDS,
PRRT3, NCSTN, CLDN3, PGAM1, NT5DC2, PLEKHA3, SSH1, PRPF4, SLC38A2, ZXDC, CCT5, TAGLN, B9D2, SLC25A35, SYT12, INSIG1, LRPAP1, TIPARP, IER3IP1, FGFBP1, RTN4IP1, RHNO1, SP2, BTG1, DCAF17,
TIA1, PIGB, MYO1B, SIK3, MIOS, HNRNPD, LOC100522887, AHNAK, HS2ST1, TULP4, SLC41A1, KCTD3, SIPA1L1, RHEB, ATP8A1, TOMM7, PPP1R7, CHMP3, NRG4, FAM149A, CUEDC2, SPAG9, TIAL1, ANAPC4, POFUT4,
IKZF5, HDAC2, STX7, ICE2, LEO1, DDX52, TRANK1, SLC35B4, DGUOK, HIBCH, RFK, HERC2, MCM3AP, CPT1B, NPR1, RPL27A, TSNAX, BAZ1A, NTAN1, PDCL3, WDR47, UIMC1, MITF, EFEMP1, SCAPER,
RWDD2A, ADGRL4, ELOA, CWC22, EIF2B1, TRARG1, STAG1, NCEH1, PSMA3, LOC100624086, EML4, USP38, SMARCA4, ELN, SUPT7L, SEMA3C, TRMT10A, RRP15, GALR3, GUCD1, ABCB8, ANAPC10, TRAK2, CFAP96, ANKRD9,
MOSPD1, STK33, RNGTT, RAB6A, TRPM7, FRK, MREG, PGM2, EHBP1, XPOT, GLCCI1, PUM2, GSTK1, MARCKS, TTBK2, FBXW5, TSEN15, RASAL2, RIMKLB, ETFB, PTBP2, PASK, TAF5L, SACM1L, TWSG1,
NUDC, A0A287ATV8_PIG, SGMS1, TNPO3, CYLD, PYGB, GYG1, PCDH7, DNAJB13, TYMS, GRB2, LOC100624136, ZCCHC2, CALCOCO1, SEMA5A, DENND10, SCPEP1, ECH1, MRPS22, ARHGAP32, PDPR, TSLIG3A, RPL24, BASP1, IPO13,
ZNF436, PPP6C, WDHD1, MCAT, PHRF1, ACTC1, LCN2, THOC6, PLCE1, FAR1, GSK3A, TLCD3A, DPP7, ABI1, ZNF148, MBP, TRAF3, RBM5, CLSTN1, VDAC2, ARHGEF6, SLC8A1, KRT18, CHST10, LARP4,
CENATAC, SLAIN1, PEG3, FBXL5, CCDC138, CELF2, SRP9, PHTF2, MBNL2, FUCA2, ZNF706, CLASP2, EN2, K7GM09_PIG, ERGIC3, HSPB6, CEP290, SLC35A5, PI15, LRCH3, NUDT21, ROPN1, PRPF6, FARP1, CLIP4,
STK40, ETS1, COPS5, ERMP1, RBM26, U2AF1L4, EEF1AKMT3, SEC23B, GJB7, LPAR1, CDC26, B3GALNT2, SLC22A17, LRPPRC, AGPAT5, SOX9, REM1, MGME1, CDKL1, ABR, WNK1, GSG1L, IFT54, USP21, AIF1,
LDLRAP1, GNPTAB, EFCAB7, WDR13, FURIN, SOCS3, MKNK1, IFT38, ALDOC, MEF2D, ACTR3B, FAM169A, ZMYND12, TDRD12

Genes annotated directly: confidence 3, Array (70):
- DDR1 (discoidin domain receptor tyrosine kinase 1)
- CFL1 (cofilin 1)
- TPPP3 (tubulin polymerization promoting protein family member 3)
- RPL8 (ribosomal protein L8)
- DDX39B (DExD-box helicase 39B)
- RPL4 (ribosomal protein L4)
- VIM (vimentin)
- HNRNPA1 (heterogeneous nuclear ribonucleoprotein A1)
- LAMP2 (lysosomal associated membrane protein 2)
- SLC40A1 (solute carrier family 40 member 1)
- EIF4H (eukaryotic translation initiation factor 4H)
- COX1 (cytochrome c oxidase subunit I)
- RPS3 (ribosomal protein S3)
- ND4 (NADH dehydrogenase subunit 4)
- APP (amyloid beta precursor protein)
- ITM2B (integral membrane protein 2B)
- RPS4X (ribosomal protein S4 X-linked)
- MUC13 (mucin 13, cell surface associated)
- LUM (lumican)
- PTMA (prothymosin alpha)
- ssc-miR-10a-5p
- BAG6 (BAG cochaperone 6)
- PXK (PX domain containing serine/threonine kinase like)
- A0A286ZUD7_PIG
- ATP6 (ATP synthase F0 subunit 6)
- HSP90AB1 (heat shock protein 90 alpha family class B member 1)
- SDHB (succinate dehydrogenase complex iron sulfur subunit B)
- CYTB (cytochrome b)
- GNAS (GNAS complex locus)
- COL6A1 (collagen type VI alpha 1 chain)
- CALM1 (calmodulin 1)
- FKBP1A (FKBP prolyl isomerase 1A)
- ND5 (NADH dehydrogenase subunit 5)
- COX2 (cytochrome c oxidase subunit II)
- ATP1A1 (ATPase Na+/K+ transporting subunit alpha 1)
- SPARC (secreted protein acidic and cysteine rich)
- SON (SON DNA and RNA binding protein)
- UBA3 (ubiquitin like modifier activating enzyme 3)
- PRDX1 (peroxiredoxin 1)
- OLA1 (Obg like ATPase 1)
- CETN2 (centrin 2)
- GPX2 (glutathione peroxidase 2)
- ENO4 (enolase 4)
- TSPAN1 (tetraspanin 1)
- NFAT5 (nuclear factor of activated T cells 5)
- COL6A3 (collagen type VI alpha 3 chain)
- HIPK1 (homeodomain interacting protein kinase 1)
- COX3 (cytochrome c oxidase subunit III)
- GPI (glucose-6-phosphate isomerase)
- YWHAB (tyrosine 3-monooxygenase/tryptophan 5-monooxygenase activation protein beta)
- HSPA8 (heat shock protein family A (Hsp70) member 8)
- JAK1 (Janus kinase 1)
- SPATA18 (spermatogenesis associated 18)
- RBMX (RNA binding motif protein X-linked)
- ANXA2 (annexin A2)
- ND2 (NADH dehydrogenase subunit 2)
- NUDT3 (nudix hydrolase 3)
- GAPDH (glyceraldehyde-3-phosphate dehydrogenase)
- HSD17B8 (hydroxysteroid 17-beta dehydrogenase 8)
- ACTB (actin beta)
- HNRNPF (heterogeneous nuclear ribonucleoprotein F)
- ND1 (NADH dehydrogenase subunit 1)
- IGF2 (insulin like growth factor 2)
- PKM (pyruvate kinase M1/2)
- TMBIM6 (transmembrane BAX inhibitor motif containing 6)
- TUBA4A (tubulin alpha 4a)
- SSR2 (signal sequence receptor subunit 2)
- SLPI (secretory leukocyte peptidase inhibitor)
- EEF1A1 (eukaryotic translation elongation factor 1 alpha 1)
- TLR3 (toll like receptor 3)
